Organism: Drosophila melanogaster
Source: Alliance of Genome Resources disease annotations
Evidence codes: IEA electronic annotation

Associated genes (1):
- Gmppa (GDP-mannose pyrophosphorylase A): implicated via orthology, IEA based on GMPPA (Hsa), Gmppa (Mmu)

Disease: alacrima, achalasia, and impaired intellectual development syndrome
A congenital disorder of glycosylation characterized by onset in infancy of alacrima, achalasia, and impaired intellectual development without adrenal insufficiency that has material basis in homozygous or compound heterozygous mutation in the GMPPA gene on chromosome 2q35.
Identifier: DOID:0112321
Synonyms: AAMR; ALACRIMA, ACHALASIA, AND INTELLECTUAL DISABILITY SYNDROME; alacrima, achalasia, and mental retardation syndrome; GMPPA-RELATED CONDITION
Parent terms: is a autosomal recessive disease; is a intellectual disability; is a syndrome; is a congenital disorder of glycosylation; is a Alacrima; is a Familial Esophageal Achalasia; is a Congenital Alacrima
